GSK345931A
Homo sapiens, Probes & Drugs

Targets (4):
- PPARG (peroxisome proliferator activated receptor gamma): biochemical pActivity 5.15
- PTGER1 (prostaglandin E receptor 1): biochemical pActivity 8.2; cellular pActivity 7.8
- PTGER3 (prostaglandin E receptor 3): biochemical pActivity 5.7
- TBXA2R (thromboxane A2 receptor): biochemical pActivity 6.15
